neutrophil apoptotic process
Mus musculus, Gene Ontology annotations

Any apoptotic process in a neutrophil, any of the immature or mature forms of a granular leukocyte that in its mature form has a nucleus with three to five lobes connected by slender threads of chromatin, and cytoplasm containing fine inconspicuous granules and stainable by neutral dyes.

Identifier: GO:0001781
Synonyms: apoptosis of neutrophils; neutrophil programmed cell death by apoptosis; programmed cell death of neutrophils by apoptosis; programmed cell death, neutrophils
Parent terms: is a inflammatory cell apoptotic process; is a myeloid cell apoptotic process; is a leukocyte apoptotic process; part of neutrophil homeostasis
Aspect: biological process
Evidence codes: IDA direct assay; IMP mutant phenotype; ISO sequence orthology

Genes annotated directly (3):
- Ifng (interferon gamma): acts upstream of or within, IMP PMID:12925700
- Il6 (interleukin 6): acts upstream of or within, IDA PMID:12925700; IMP PMID:12925700 | involved in, ISO
- Itgam (integrin alpha M): involved in, IMP PMID:8986723
